Disease: combined oxidative phosphorylation deficiency 32
Species: Xenopus laevis
Database: Alliance of Genome Resources disease annotations
Description: A combined oxidative phosphorylation deficiency characterized by onset in infancy of delayed psychomotor development and developmental regression that has material basis in homozygous or compound heterozygous mutation in the MRPS34 gene on chromosome 16p13.3.
Identifier: DOID:0111492
Synonyms: COXPD32; MRPS34-RELATED CONDITION
Parent terms: is a autosomal recessive disease; is a combined oxidative phosphorylation deficiency
Evidence codes: IEA electronic annotation

Associated genes (1):
- mrps34.S (mitochondrial ribosomal protein S34 S homeolog): implicated via orthology, IEA based on MRPS34 (Hsa)
